# Glycosyltransferase

Organism: Homo sapiens
Source: Human Protein Atlas

Genes (229):
B4GALT5, SIRT6, MGAT4C, PARP8, FUT7, AGL, MGAT5B, EXT2, ALG5, GYS1, PIGV, MGAT4A, B3GALT6, PARP3, ALG10B, UGT1A3, ST8SIA3, ST8SIA1, UGT1A6, ALG8, GALNT18, HPRT1, B3GNT5, SIRT4, PLOD3,
UGT2A2, UGT2B17, MGAT3, GBGT1, TMEM260, GCNT1, POGLUT2, PARP2, C1GALT1, UGT1A8, ST6GALNAC4, FUT2, HAS3, GALNT13, ALG1L2, ART4, ST3GAL6, POMGNT2, GCNT3, ST3GAL1, NAMPT, B4GAT1, A3GALT2, GBA1, FUT3,
PPAT, PARP1, UGT3A2, UGT2B15, TYMP, B3GALT9, PIGM, POFUT3, GALNT11, PARP4, PARP12, GALNT5, UGT1A1, B4GALT2, QTRT1, B4GALT4, EOGT, B3GNT7, MFNG, RFNG, ART5, TIPARP, UGT2B28, UGT1A9, XXYLT1,
PARP14, ST6GAL1, TNKS2, ST3GAL3, MGAT5, GALNT1, LFNG, PYGM, COLGALT2, GCNT4, POFUT2, UGT2A3, ALG3, LARGE2, COLGALT1, POFUT4, ST6GALNAC5, ALG10, QTGAL, ST6GALNAC2, UGT1A7, EXTL1, EXTL2, UMPS, GALNT9,
UGCG, ST3GAL5, UGGT1, PARP10, GALNT16, B3GLCT, GALNT15, GBA2, FUT5, PARP6, GALNT12, B4GALT1, B4GALT3, ST8SIA2, HAS2, STT3A, B3GALT1, B3GNT6, DPY19L2, XYLT1, GXYLT1, B3GNT4, POFUT1, UGT2B4, GCNT7,
GCNT2, MGAT1, ALG9, ST6GALNAC6, ALG6, STT3B, EXT1, UGT2A1, PARP11, HAS1, B3GALNT2, POMT2, ST6GAL2, UGT2B11, B4GALNT3, GALNT10, A4GNT, XYLT2, PIGZ, TNKS, GALNT6, POMGNT1, QTMAN, EXTL3, DPAGT1,
PARP16, QPRT, ST3GAL4, GALNT2, ALG1, PARP15, MGAT4B, GBE1, UGT2B10, B4GALT7, B3GALT5, UPP2, GALNT8, PIGB, FUT1, B3GNT2, UGT1A4, DPY19L3, UGT3A1, B4GALNT2, POGLUT3, ST8SIA4, ST6GALNAC3, UGGT2, B3GALT4,
APRT, GLT6D1, B3GNT9, ART1, DPY19L4, OGT, PNP, ALG13, B3GALT2, DPY19L1, PIGA, UGT1A10, POGLUT1, B4GALNT1, POMT1, ST8SIA5, B3GALNT1, GALNT14, GALNT7, GXYLT2, FUT4, B3GNT3, ART3, ALG2, LARGE1,
UGT1A5, UGT2B7, ST6GALNAC1, FUT9, B3GNT8, GALNT4, ST3GAL2, ALG11, GALNT3, GLT8D2, PYGB, PARP9, GALNT17, DPM1, GYS2, GALNTL6, FUT8, FUT6, MGAT2, MTAP, UGT8, A4GALT, GLT8D1, ST8SIA6, B4GALT6,
UPP1, GLT1D1, PYGL, ALG12
